Organism: Homo sapiens
Source: MSigDB 2026.2.Hs, GO biological process

Members (34):
ANK2, ANK3, ATP1A2, CACNA1C, CACNA1D, CACNA1G, CACNA2D1, CACNB2, CAMK2D, CAV3, CLCN2, HCN2, HCN4, KCNH2, KCNJ2, MIR208A, PTPN3, RANGRF, SCN10A, SCN11A, SCN1A, SCN1B, SCN2B, SCN3A, SCN3B,
SCN4B, SCN5A, SCN8A, SCN9A, SLC8A1, SLMAP, SPTBN4, TRPM4, YWHAH

Gene set: GOBP_MEMBRANE_DEPOLARIZATION_DURING_ACTION_POTENTIAL
membrane depolarization during action potential
Exact source: GO:0086010
